S-adenosylmethionine-homocysteine S-methyltransferase activity
Schizosaccharomyces pombe, Gene Ontology annotations

Catalysis of the reaction: S-adenosyl-L-methionine + L-homocysteine = S-adenosyl-L-homocysteine + L-methionine.

Identifier: GO:0008898
Parent terms: is a S-methyltransferase activity; is a S-adenosylmethionine-dependent methyltransferase activity
Aspect: molecular function
Evidence codes: ISO sequence orthology

Genes annotated directly (1):
- SPOM_SPAC57A7.07C (homocysteine methyltransferase): enables, ISO
